Organism: Mus musculus
Source: Enrichr library MGI Mammalian Phenotype 2017
Set type: genes associated with a phenotype

Genes (17):
Kiss1 Prl Kiss1r Irs2 Otx2 Sod1 Ghr Gnrhr Npepps Cga Clock Sirt1 Crtc1 Lhcgr Foxn1 Nr1h3 Pgr

Gene list: MP:0002773 decreased circulating luteinizing hormone level
